Curated Gene Ontology annotations of one organism (part 2 of 5)
Evidence codes: IDA direct assay; IPI physical interaction; ISS sequence or structural similarity

DNA-binding transcription factor activity (molecular function, GO:0003700)
- F6R2V1: enables, ISS
- NR3C1: enables, ISS
- NFKB1 (Nuclear factor NF-kappa-B p105 subunit): enables, ISS
- A0A5F4VQM0: enables, ISS

DNA-binding transcription factor activity, RNA polymerase II-specific (molecular function, GO:0000981)
- SOX9: enables, ISS
- F6R2V1: enables, ISS
- STAT1: enables, ISS
- A0A5F4VQM0: enables, ISS
- MYC: enables, ISS

DNA-binding transcription factor binding (molecular function, GO:0140297)
- EIF4E: enables, ISS
- FLNA: enables, ISS

E-box binding (molecular function, GO:0070888)
- SCX: enables, ISS
- MYC: enables, ISS

Fc-gamma receptor I complex binding (molecular function, GO:0034988)
- FLNA: enables, ISS

G protein-coupled receptor activity (molecular function, GO:0004930)
- F2RL1: enables, ISS

G-protein alpha-subunit binding (molecular function, GO:0001965)
- F2RL1: enables, ISS

G-protein beta-subunit binding (molecular function, GO:0031681)
- F2RL1: enables, ISS

GDP-mannose 4,6-dehydratase activity (molecular function, GO:0008446)
- GMDS (GDP-mannose 4,6 dehydratase): enables, ISS

GTP binding (molecular function, GO:0005525)
- ARL1: enables, ISS

GTPase activity (molecular function, GO:0003924)
- DNM1L: enables, ISS
- EEF2: enables, ISS
- ARL1: enables, ISS

HLA-A specific activating MHC class I receptor activity (molecular function, GO:0030108)
- CTSH: enables, ISS

L-alanine:glyoxylate transaminase activity (molecular function, GO:0008453)
- AGXT: enables, ISS

L-serine:pyruvate transaminase activity (molecular function, GO:0004760)
- AGXT: enables, ISS

MH1 domain binding (molecular function, GO:0035501)
- HMGA2: enables, ISS

MH2 domain binding (molecular function, GO:0035500)
- HMGA2: enables, ISS

N-acetylglucosamine-6-sulfatase activity (molecular function, GO:0008449)
- SULF1: enables, ISS

N-acetyllactosaminide 3-alpha-galactosyltransferase activity (molecular function, GO:0047276)
- GGTA1: enables, ISS

N-acetyllactosaminide alpha-2,3-sialyltransferase activity (molecular function, GO:0008118)
- ST3GAL6 (Type 2 lactosamine alpha-2,3-sialyltransferase): enables, ISS

N-acylneuraminate cytidylyltransferase activity (molecular function, GO:0008781)
- CMAS (N-acylneuraminate cytidylyltransferase): enables, ISS

NADH binding (molecular function, GO:0070404)
- HSD17B8: enables, ISS

NADP+ binding (molecular function, GO:0070401)
- GMDS: enables, ISS

PDZ domain binding (molecular function, GO:0030165)
- CRIPT: enables, ISS

RNA binding (molecular function, GO:0003723)
- NR0B1: enables, ISS

RNA polymerase II cis-regulatory region sequence-specific DNA binding (molecular function, GO:0000978)
- SOX9: enables, ISS
- A0A5F4VQM0: enables, ISS
- NRF1: enables, ISS

SH3 domain binding (molecular function, GO:0017124)
- PLSCR1: enables, ISS
- DPYSL3: enables, ISS

Wnt-protein binding (molecular function, GO:0017147)
- PTPRO: enables, ISS

actin binding (molecular function, GO:0003779)
- TNNT2: enables, ISS

actin filament binding (molecular function, GO:0051015)
- GAS2L2: enables, ISS
- AIF1: enables, ISS
- FLNA: enables, ISS

all-trans-retinyl-ester hydrolase, 11-cis retinol forming activity (molecular function, GO:0052885)
- RPE65: enables, ISS

alpha-actinin binding (molecular function, GO:0051393)
- ACTN1: enables, ISS

aminopeptidase activity (molecular function, GO:0004177)
- CTSH: enables, ISS

amyloid-beta binding (molecular function, GO:0001540)
- TGFB2: enables, ISS

apolipoprotein binding (molecular function, GO:0034185)
- PCSK9: enables, ISS

aromatase activity (molecular function, GO:0070330)
- CYP19A1 (Aromatase): enables, ISS

arylsulfatase activity (molecular function, GO:0004065)
- SULF1: enables, ISS

aspartic-type endopeptidase activity (molecular function, GO:0004190)
- REN: enables, ISS

bicarbonate transmembrane transporter activity (molecular function, GO:0015106)
- CFTR: enables, ISS

bubble DNA binding (molecular function, GO:0000405)
- HMGB1: enables, ISS

cAMP binding (molecular function, GO:0030552)
- PDE10A: enables, ISS

cAMP response element binding (molecular function, GO:0035497)
- HMGA2: enables, ISS

cadherin binding (molecular function, GO:0045296)
- PTPRM: enables, ISS

calcium ion binding (molecular function, GO:0005509)
- CDH2: enables, ISS
- PPP3CB: enables, ISS
- PLSCR1: enables, ISS
- CLEC3B: enables, ISS
- TNNC1 (Troponin C, slow skeletal and cardiac muscles): enables, ISS
- F7I1V8: enables, ISS

calmodulin binding (molecular function, GO:0005516)
- PPP3CB: enables, ISS

calmodulin-dependent protein phosphatase activity (molecular function, GO:0033192)
- PPM1F: enables, ISS

carbohydrate binding (molecular function, GO:0030246)
- CD34: enables, ISS

cardiolipin binding (molecular function, GO:1901612)
- RPE65: enables, ISS

chemoattractant activity (molecular function, GO:0042056)
- CCL3L3: enables, ISS
- VEGFA: enables, ISS

chemokine activity (molecular function, GO:0008009)
- CCL3L3: enables, ISS

chitin binding (molecular function, GO:0008061)
- CHIT1: enables, ISS

chloride channel activity (molecular function, GO:0005254)
- CFTR: enables, ISS

chloride channel inhibitor activity (molecular function, GO:0019869)
- CFTR: enables, ISS

chloride transmembrane transporter activity (molecular function, GO:0015108)
- CFTR: enables, ISS

chondroitin sulfate binding (molecular function, GO:0035374)
- DPYSL3: enables, ISS

chromatin DNA binding (molecular function, GO:0031490)
- PPARGC1A: enables, ISS

chromatin binding (molecular function, GO:0003682)
- SOX9: enables, ISS

cis-regulatory region sequence-specific DNA binding (molecular function, GO:0000987)
- SOX9: enables, ISS
- HMGB2: enables, ISS

coenzyme A diphosphatase activity (molecular function, GO:0010945)
- NUDT7: enables, ISS

copper ion binding (molecular function, GO:0005507)
- PRNP: enables, ISS
- SOD1: enables, ISS

coreceptor activity (molecular function, GO:0015026)
- F7FA91 (Receptor activity-modifying protein 2): enables, ISS

creatine kinase activity (molecular function, GO:0004111)
- CKB: enables, ISS

cyclin-dependent protein serine/threonine kinase activity (molecular function, GO:0004693)
- CDK14: enables, ISS

cysteine-type endopeptidase activator activity involved in apoptotic process (molecular function, GO:0008656)
- CTSH: enables, ISS

cysteine-type endopeptidase activity (molecular function, GO:0004197)
- CASP8: enables, ISS
- CTSH: enables, ISS

cysteine-type endopeptidase inhibitor activity (molecular function, GO:0004869)
- F7I1V8: enables, ISS

cysteine-type peptidase activity (molecular function, GO:0008234)
- CTSH: enables, ISS

cytokine activity (molecular function, GO:0005125)
- VEGFA: enables, ISS

cytokine binding (molecular function, GO:0019955)
- KIT (Mast/stem cell growth factor receptor Kit): enables, ISS

cytoskeletal adaptor activity (molecular function, GO:0008093)
- GAS2L2: enables, ISS
- GAS2L1: enables, ISS

dolichyl-diphosphooligosaccharide-protein glycotransferase activity (molecular function, GO:0004579)
- CHEK1: enables, ISS

double-stranded DNA binding (molecular function, GO:0003690)
- HMGB2: enables, ISS

endopeptidase activity (molecular function, GO:0004175)
- F6ZTE4: enables, ISS
- CTSH: enables, ISS

enzyme activator activity (molecular function, GO:0008047)
- ARL1: enables, ISS

enzyme binding (molecular function, GO:0019899)
- EIF4E: enables, ISS
- PPP3CB: enables, ISS

ephrin receptor activity (molecular function, GO:0005003)
- F6WF88: enables, ISS
- EPHA1 (Ephrin type-A receptor 1): enables, ISS

epidermal growth factor receptor binding (molecular function, GO:0005154)
- PLSCR1: enables, ISS

estradiol 17-beta-dehydrogenase [NAD(P)+] activity (molecular function, GO:0004303)
- HSD17B8: enables, ISS

estrogen 16-alpha-hydroxylase activity (molecular function, GO:0101020)
- CYP1A2: enables, ISS

estrogen 2-hydroxylase activity (molecular function, GO:0101021)
- CYP1A2: enables, ISS

eukaryotic initiation factor 4E binding (molecular function, GO:0008190)
- EIF4EBP1: enables, ISS
- EIF4G1: enables, ISS
- ANGEL1: enables, ISS

eukaryotic initiation factor 4G binding (molecular function, GO:0031370)
- EIF4E: enables, ISS

fibronectin binding (molecular function, GO:0001968)
- VEGFA: enables, ISS

follicle-stimulating hormone activity (molecular function, GO:0016913)
- CGA: enables, ISS

four-way junction DNA binding (molecular function, GO:0000400)
- HMGB1: enables, ISS
- HMGB3: enables, ISS

fructose 1,6-bisphosphate 1-phosphatase activity (molecular function, GO:0042132)
- FBP1: enables, ISS

glutamate-cysteine ligase catalytic subunit binding (molecular function, GO:0035226)
- GCLM (Glutamate--cysteine ligase regulatory subunit): enables, ISS

glutathione peroxidase activity (molecular function, GO:0004602)
- GPX1: enables, ISS
- GPX2 (Glutathione peroxidase 2): enables, ISS
- GPX4: enables, ISS

glutathione-disulfide reductase (NADPH) activity (molecular function, GO:0004362)
- GSR: enables, ISS

growth factor activity (molecular function, GO:0008083)
- VEGFA: enables, ISS

guanyl-nucleotide exchange factor activity (molecular function, GO:0005085)
- ARHGEF15: enables, ISS

heme binding (molecular function, GO:0020037)
- CYP1A2: enables, ISS
- CYP19A1: enables, ISS

heparin binding (molecular function, GO:0008201)
- CLEC3B: enables, ISS
- VEGFA: enables, ISS

hyaluronic acid binding (molecular function, GO:0005540)
- HYAL2: enables, ISS

hyaluronoglucuronidase activity (molecular function, GO:0033906)
- HYAL2: enables, ISS

hyalurononglucosaminidase activity (molecular function, GO:0004415)
- HYAL2: enables, ISS

hydroxyacylglutathione hydrolase activity (molecular function, GO:0004416)
- HAGH: enables, ISS

identical protein binding (molecular function, GO:0042802)
- TGFB3: enables, ISS
- FBP1: enables, ISS
- MLC1: enables, ISS
- MCOLN3: enables, IPI with UniProtKB:F6RG56 PMID:29019979
- DPYSL3: enables, ISS

insulin-like growth factor binding (molecular function, GO:0005520)
- IGF1R: enables, ISS

intracellularly ATP-gated chloride channel activity (molecular function, GO:0005260)
- CFTR: enables, ISS

intracellularly phosphatidylinositol-3,5-bisphosphate-gated monatomic cation channel activity (molecular function, GO:0097682)
- MCOLN3: enables, IDA PMID:29019979

kinase activity (molecular function, GO:0016301)
- CCL3L3: enables, ISS

lipoprotein lipase activity (molecular function, GO:0004465)
- LPL (Lipoprotein lipase): enables, ISS

low-density lipoprotein particle binding (molecular function, GO:0030169)
- PCSK9: enables, ISS

luteinizing hormone receptor activity (molecular function, GO:0004964)
- LHCGR: enables, ISS

manganese ion binding (molecular function, GO:0030145)
- SOD2 (Superoxide dismutase [Mn], mitochondrial): enables, ISS

metal ion binding (molecular function, GO:0046872)
- FBP1: enables, ISS

metal-dependent deubiquitinase activity (molecular function, GO:0140492)
- BRCC3: enables, ISS

metalloaminopeptidase activity (molecular function, GO:0070006)
- ENPEP (Aminopeptidase): enables, ISS

metallodipeptidase activity (molecular function, GO:0070573)
- DPEP1: enables, ISS

metalloendopeptidase activity (molecular function, GO:0004222)
- MME: enables, ISS

metalloendopeptidase inhibitor activity (molecular function, GO:0008191)
- F7I1V8: enables, ISS

metallopeptidase activity (molecular function, GO:0008237)
- BRCC3: enables, ISS

methenyltetrahydrofolate cyclohydrolase activity (molecular function, GO:0004477)
- MTHFD2L: enables, ISS

methylenetetrahydrofolate dehydrogenase (NAD+) activity (molecular function, GO:0004487)
- MTHFD2L: enables, ISS

methylenetetrahydrofolate dehydrogenase (NADP+) activity (molecular function, GO:0004488)
- MTHFD2L: enables, ISS

microfilament motor activity (molecular function, GO:0000146)
- MYO1B: enables, ISS

microtubule binding (molecular function, GO:0008017)
- GAS2L2: enables, ISS
- CRIPT: enables, ISS
- GAS2L1: enables, ISS

minor groove of adenine-thymine-rich DNA binding (molecular function, GO:0003680)
- HMGA2: enables, ISS

modified amino acid binding (molecular function, GO:0072341)
- DPEP1: enables, ISS

monoatomic anion channel activity (molecular function, GO:0005253)
- MCOLN3: enables, ISS

monooxygenase activity (molecular function, GO:0004497)
- CYP3A21 (Cytochrome P450 3A21): enables, ISS

monosaccharide binding (molecular function, GO:0048029)
- FBP1: enables, ISS

nitrite reductase activity (molecular function, GO:0098809)
- MB: enables, ISS

non-sequence-specific DNA binding, bending (molecular function, GO:0044378)
- HMGB2: enables, ISS
- HMGB1: enables, ISS

nuclear estrogen receptor binding (molecular function, GO:0030331)
- A0A5F4VQM0: enables, ISS

nuclear receptor activity (molecular function, GO:0004879)
- NR3C1: enables, ISS
- A0A5F4VQM0: enables, ISS

nuclear receptor binding (molecular function, GO:0016922)
- NR0B1: enables, ISS

nucleosomal DNA binding (molecular function, GO:0031492)
- HMGA2: enables, ISS

oligosaccharyltransferase complex binding (molecular function, GO:0062062)
- TUSC3: enables, ISS

outward rectifier potassium channel activity (molecular function, GO:0015271)
- KCNK2: enables, ISS

oxidoreductase activity, acting on paired donors, with incorporation or reduction of molecular oxygen, reduced flavin or flavoprotein as one donor, and incorporation of one atom of oxygen (molecular function, GO:0016712)
- CYP1A2: enables, ISS

oxygen carrier activity (molecular function, GO:0005344)
- MB: enables, ISS

oxysterol binding (molecular function, GO:0008142)
- INSIG2: enables, ISS
- CAV1: enables, ISS

peptidase activity (molecular function, GO:0008233)
- F6ZTE4: enables, ISS

peptide binding (molecular function, GO:0042277)
- MME: enables, ISS

peptidyl-prolyl cis-trans isomerase activity (molecular function, GO:0003755)
- PPIB: enables, ISS

peroxidase activity (molecular function, GO:0004601)
- MB: enables, ISS

phosphatase activator activity (molecular function, GO:0019211)
- BMP2: enables, ISS

phosphatase binding (molecular function, GO:0019902)
- SFI1: enables, ISS

phosphatidate cytidylyltransferase activity (molecular function, GO:0004605)
- CDS1: enables, ISS

phosphatidylcholine binding (molecular function, GO:0031210)
- RPE65: enables, ISS

phosphatidylinositol 3-kinase binding (molecular function, GO:0043548)
- F7IGC0: enables, ISS

phosphatidylinositol-3,4,5-trisphosphate binding (molecular function, GO:0005547)
- MYO1B: enables, ISS

phosphatidylinositol-3,5-bisphosphate binding (molecular function, GO:0080025)
- MCOLN3: enables, IDA PMID:29019979

phosphatidylinositol-3-phosphate phosphatase activity (molecular function, GO:0004438)
- MTMR1: enables, ISS

phosphatidylinositol-4,5-bisphosphate binding (molecular function, GO:0005546)
- MYO1B: enables, ISS

phosphatidylinositol-4,5-bisphosphate phospholipase C activity (molecular function, GO:0004435)
- PLCB1 (1-phosphatidylinositol 4,5-bisphosphate phosphodiesterase): enables, ISS
- PLCB2 (1-phosphatidylinositol 4,5-bisphosphate phosphodiesterase): enables, ISS

phosphatidylserine binding (molecular function, GO:0001786)
- RPE65: enables, ISS

phospholipase D activator activity (molecular function, GO:1990583)
- ARL1: enables, ISS

phospholipase activator activity (molecular function, GO:0016004)
- CCL3L3: enables, ISS

phospholipase binding (molecular function, GO:0043274)
- F7CUS6: enables, ISS

phospholipid scramblase activity (molecular function, GO:0017128)
- PLSCR1: enables, ISS

phospholipid-hydroperoxide glutathione peroxidase activity (molecular function, GO:0047066)
- GPX1: enables, ISS
- GPX2: enables, ISS
- GPX4: enables, ISS

platelet-derived growth factor receptor binding (molecular function, GO:0005161)
- VEGFA: enables, ISS

polyubiquitin modification-dependent protein binding (molecular function, GO:0031593)
- BRCC3: enables, ISS

potassium channel activity (molecular function, GO:0005267)
- MCOLN3: enables, ISS

potassium ion leak channel activity (molecular function, GO:0022841)
- KCNK2: enables, ISS

prostaglandin E receptor activity (molecular function, GO:0004957)
- PTGER4 (Prostaglandin E2 receptor EP4 subtype): enables, ISS

prostaglandin-D synthase activity (molecular function, GO:0004667)
- PTGDS: enables, ISS

protein binding (molecular function, GO:0005515)
- TGFB1: enables, ISS
- CRTAP: enables, ISS

protein domain specific binding (molecular function, GO:0019904)
- ANGEL1: enables, ISS
- NR0B1: enables, ISS

protein homodimerization activity (molecular function, GO:0042803)
- ACTN1: enables, ISS
- TGFB2: enables, ISS
- DNM1L: enables, ISS
- AGXT: enables, ISS
- NR0B1: enables, ISS
- APOA1: enables, ISS
- PTPRO: enables, ISS
- NRF1: enables, ISS

protein kinase activity (molecular function, GO:0004672)
- RIPK1: enables, ISS
- CCL3L3: enables, ISS

protein phosphatase 2B binding (molecular function, GO:0030346)
- PPP3CB: enables, ISS
- SOD1: enables, ISS

protein sequestering activity (molecular function, GO:0140311)
- FLNA: enables, ISS

protein serine/threonine kinase activator activity (molecular function, GO:0043539)
- CD40LG: enables, ISS

protein serine/threonine phosphatase activity (molecular function, GO:0004722)
- PPM1F: enables, ISS

protein tyrosine kinase activity (molecular function, GO:0004713)
- F7IGC0: enables, ISS

protein tyrosine phosphatase activity (molecular function, GO:0004725)
- PTPRO: enables, ISS

protein-L-histidine N-tele-methyltransferase activity (molecular function, GO:0018064)
- SETD3: enables, ISS

protein-containing complex binding (molecular function, GO:0044877)
- MLC1: enables, ISS
- CRIPT: enables, ISS
- MYC: enables, ISS

protein-folding chaperone binding (molecular function, GO:0051087)
- SOD1: enables, ISS

receptor antagonist activity (molecular function, GO:0048019)
- ASIP: enables, ISS

receptor ligand activity (molecular function, GO:0048018)
- VEGFA: enables, ISS

receptor signaling protein tyrosine kinase inhibitor activity (molecular function, GO:0030294)
- HYAL2: enables, ISS

sequence-specific DNA binding (molecular function, GO:0043565)
- SOX9: enables, ISS
- F6R2V1: enables, ISS
- SCX: enables, ISS

serine-type endopeptidase activity (molecular function, GO:0004252)
- CTSH: enables, ISS

serine-type peptidase activity (molecular function, GO:0008236)
- HPN: enables, ISS

signaling receptor activity (molecular function, GO:0038023)
- F7CUS6: enables, ISS

signaling receptor binding (molecular function, GO:0005102)
- TGFB2: enables, ISS

small GTPase binding (molecular function, GO:0031267)
- FLNA: enables, ISS

sodium channel activity (molecular function, GO:0005272)
- MCOLN3: enables, ISS

steroid binding (molecular function, GO:0005496)
- NR3C1: enables, ISS
- ESR2: enables, ISS

steroid hormone binding (molecular function, GO:1990239)
- NR3C1: enables, ISS

supercoiled DNA binding (molecular function, GO:0097100)
- HMGB2: enables, ISS
- HMGB1: enables, ISS

superoxide dismutase activity (molecular function, GO:0004784)
- SOD2: enables, ISS
- SOD1: enables, ISS

testosterone dehydrogenase (NAD+) activity (molecular function, GO:0047035)
- HSD17B8: enables, ISS

thyroid hormone binding (molecular function, GO:0070324)
- CTSH: enables, ISS

transcription cis-regulatory region binding (molecular function, GO:0000976)
- HMGA2: enables, ISS
- NFKB1: enables, ISS
- A0A5F4VQM0: enables, ISS
- MSX1: enables, ISS

transcription coactivator activity (molecular function, GO:0003713)
- SETD3: enables, ISS
- PPARGC1A: enables, ISS

transcription corepressor activity (molecular function, GO:0003714)
- HMGA2: enables, ISS
- F6RM17 (Histone deacetylase 3): enables, ISS

transcription regulator inhibitor activity (molecular function, GO:0140416)
- A0A5F4VQM0: enables, ISS

transforming growth factor beta binding (molecular function, GO:0050431)
- TGFB3: enables, ISS
- TGFBR1: enables, ISS

transforming growth factor beta receptor activity, type I (molecular function, GO:0005025)
- TGFBR1: enables, ISS

transforming growth factor beta receptor binding (molecular function, GO:0005160)
- TGFB2: enables, ISS

translation elongation factor activity (molecular function, GO:0003746)
- EEF2: enables, ISS

transmembrane receptor protein tyrosine kinase activity (molecular function, GO:0004714)
- KIT: enables, ISS

transmembrane receptor protein tyrosine phosphatase activity (molecular function, GO:0005001)
- PTPRM: enables, ISS

tropomyosin binding (molecular function, GO:0005523)
- TNNT2: enables, ISS

troponin C binding (molecular function, GO:0030172)
- TNNT2: enables, ISS

troponin I binding (molecular function, GO:0031013)
- TNNT2: enables, ISS

type 1 melanocortin receptor binding (molecular function, GO:0070996)
- ASIP: enables, ISS

type I transforming growth factor beta receptor binding (molecular function, GO:0034713)
- TGFB3: enables, ISS
- TGFB1: enables, ISS

type II transforming growth factor beta receptor binding (molecular function, GO:0005114)
- TGFB3: enables, ISS
- TGFB2: enables, ISS
- TGFB1: enables, ISS

type III transforming growth factor beta receptor binding (molecular function, GO:0034714)
- TGFB3: enables, ISS
- TGFB2: enables, ISS
- TGFB1: enables, ISS

ubiquitin-like ligase-substrate adaptor activity (molecular function, GO:1990756)
- A6ML05: enables, ISS

ubiquitin-protein transferase activity (molecular function, GO:0004842)
- TRIM2: enables, ISS

vascular endothelial growth factor receptor 1 binding (molecular function, GO:0043183)
- VEGFA: enables, ISS

vascular endothelial growth factor receptor 2 binding (molecular function, GO:0043184)
- VEGFA: enables, ISS

vascular endothelial growth factor receptor binding (molecular function, GO:0005172)
- VEGFA: enables, ISS

very-low-density lipoprotein particle binding (molecular function, GO:0034189)
- PCSK9: enables, ISS

vinculin binding (molecular function, GO:0017166)
- ACTN1: enables, ISS
- PXN: enables, ISS

virus receptor activity (molecular function, GO:0001618)
- HYAL2: enables, ISS

zinc ion binding (molecular function, GO:0008270)
- DPEP1: enables, ISS
- TES: enables, ISS
- SOD1: enables, ISS
- MME: enables, ISS

'de novo' GDP-L-fucose biosynthetic process (biological process, GO:0042351)
- GMDS: involved in, ISS

ATP biosynthetic process (biological process, GO:0006754)
- TGFB1: involved in, ISS

B cell mediated immunity (biological process, GO:0019724)
- CD19: involved in, ISS

B cell proliferation (biological process, GO:0042100)
- CD40LG: involved in, ISS

B cell proliferation involved in immune response (biological process, GO:0002322)
- CD19: involved in, ISS

B cell receptor signaling pathway (biological process, GO:0050853)
- CD19: involved in, ISS

B-1 B cell differentiation (biological process, GO:0001923)
- CD19: involved in, ISS

BMP signaling pathway (biological process, GO:0030509)
- SCX: involved in, ISS
- BMP2: involved in, ISS

CDP-diacylglycerol biosynthetic process (biological process, GO:0016024)
- CDS1: involved in, ISS

CXCL12-activated CXCR4 signaling pathway (biological process, GO:0038160)
- CXCR4: involved in, ISS

DNA damage response (biological process, GO:0006974)
- A6ML05: involved in, ISS
- A0A5F4VQM0: involved in, ISS
- MYC: involved in, ISS

DNA geometric change (biological process, GO:0032392)
- HMGB1: involved in, ISS
- HMGB3: involved in, ISS

DNA repair-dependent chromatin remodeling (biological process, GO:0140861)
- BRCC3: involved in, ISS
- BABAM1: involved in, ISS

DNA topological change (biological process, GO:0006265)
- HMGB2: involved in, ISS

DNA-templated transcription (biological process, GO:0006351)
- SCX: involved in, ISS

ERK1 and ERK2 cascade (biological process, GO:0070371)
- SOX9: involved in, ISS
- CTSH: involved in, ISS

Fc receptor signaling pathway (biological process, GO:0038093)
- KIT: involved in, ISS

G protein-coupled acetylcholine receptor signaling pathway (biological process, GO:0007213)
- GNAQ: involved in, ISS (occurs in pinealocyte)
- CHRM1 (Muscarinic acetylcholine receptor): involved in, ISS (occurs in pinealocyte)

G protein-coupled receptor signaling pathway (biological process, GO:0007186)
- CGA: involved in, ISS

G1/S transition of mitotic cell cycle (biological process, GO:0000082)
- MYC: involved in, ISS

G2/M transition of mitotic cell cycle (biological process, GO:0000086)
- CDK14: involved in, ISS

GDP-mannose metabolic process (biological process, GO:0019673)
- GMDS: involved in, ISS

Golgi organization (biological process, GO:0007030)
- ARL1: involved in, ISS

Golgi to plasma membrane transport (biological process, GO:0006893)
- STEAP2: involved in, ISS

Kit signaling pathway (biological process, GO:0038109)
- KIT: involved in, ISS

MAPK cascade (biological process, GO:0000165)
- MYC: involved in, ISS

Notch signaling pathway (biological process, GO:0007219)
- GMDS: involved in, ISS

Rac protein signal transduction (biological process, GO:0016601)
- AIF1: involved in, ISS

SREBP signaling pathway (biological process, GO:0032933)
- INSIG2: involved in, ISS

SREBP-SCAP complex retention in endoplasmic reticulum (biological process, GO:0036316)
- INSIG2: involved in, ISS

Sertoli cell differentiation (biological process, GO:0060008)
- SOX9: involved in, ISS
- SCX: involved in, ISS

T cell activation involved in immune response (biological process, GO:0002286)
- F2RL1: involved in, ISS

T cell apoptotic process (biological process, GO:0070231)
- RIPK1: involved in, ISS

T cell chemotaxis (biological process, GO:0010818)
- CCL3L3: involved in, ISS

T cell costimulation (biological process, GO:0031295)
- CAV1: involved in, ISS

T cell differentiation (biological process, GO:0030217)
- KIT: involved in, ISS

T cell differentiation in thymus (biological process, GO:0033077)
- FADD: involved in, ISS

T cell homeostasis (biological process, GO:0043029)
- FADD: involved in, ISS

T cell mediated cytotoxicity (biological process, GO:0001913)
- CTSH: involved in, ISS

acetyl-CoA catabolic process (biological process, GO:0046356)
- NUDT7: involved in, ISS

actin crosslink formation (biological process, GO:0051764)
- FLNA: involved in, ISS
- DPYSL3: involved in, ISS

actin cytoskeleton organization (biological process, GO:0030036)
- FLNA: involved in, ISS
- KIT: involved in, ISS

actin filament bundle assembly (biological process, GO:0051017)
- AIF1: involved in, ISS
- DPYSL3: involved in, ISS
- MYO1B: involved in, ISS

actin filament capping (biological process, GO:0051693)
- GSN: involved in, ISS

actin filament organization (biological process, GO:0007015)
- SETD3: involved in, ISS

actin filament polymerization (biological process, GO:0030041)
- AIF1: involved in, ISS
- GSN: involved in, ISS

actin filament severing (biological process, GO:0051014)
- GSN: involved in, ISS

actin filament-based movement (biological process, GO:0030048)
- MYO1B: involved in, ISS

activin receptor signaling pathway (biological process, GO:0032924)
- TGFBR1: involved in, ISS

adenylate cyclase-inhibiting G protein-coupled receptor signaling pathway (biological process, GO:0007193)
- CXCR4: involved in, ISS

adenylate cyclase-inhibiting dopamine receptor signaling pathway (biological process, GO:0007195)
- FLNA: involved in, ISS

adenylate cyclase-modulating G protein-coupled receptor signaling pathway (biological process, GO:0007188)
- PTGER4: involved in, ISS

Organism: Callithrix jacchus
